Cell type: Stromal cell, Heart
Species: Mus musculus
Database: CellMarker 2.0
Cell Ontology: CL:0000499
Papers: Dynamic Interstitial Cell Response during Myocardial Infarction Predicts Resilience to Rupture in Genetically Diverse Mice. Cell reports 2020 (PMID 32130914)
Tissue: Heart
Condition: normal

Marker genes (3):
- Pi16 (peptidase inhibitor 16): experiment (PMID 32130914)
- Cd248 (CD248 antigen, endosialin): experiment (PMID 32130914)
- Ly6a (lymphocyte antigen 6 family member A): experiment (PMID 32130914)
